Organism: Mus musculus
Source: MSigDB 2026.2.Mm, Reactome pathways

Members (19):
- Cd3d (CD3 antigen, delta polypeptide)
- Trav19 (T cell receptor alpha variable 19)
- Cd3e (CD3 antigen, epsilon polypeptide)
- H2-Eb2 (histocompatibility 2, class II antigen E beta2)
- Trbc2 (T cell receptor beta, constant 2)
- Trbv16 (T cell receptor beta, variable 16)
- Ptprc (protein tyrosine phosphatase receptor type C)
- Lck (lck proto-oncogene, Src family tyrosine kinase)
- Trav16 (T cell receptor alpha variable 16)
- H2-Ea (histocompatibility 2, class II antigen E alpha)
- Trbc1 (T cell receptor beta, constant region 1)
- Pag1 (phosphoprotein associated with glycosphingolipid microdomains 1)
- H2-Eb1 (histocompatibility 2, class II antigen E beta)
- Ptpn22 (protein tyrosine phosphatase, non-receptor type 22 (lymphoid))
- Csk (c-src tyrosine kinase)
- Cd247 (CD247 antigen)
- Cd3g (CD3 antigen, gamma polypeptide)
- Ptprj (protein tyrosine phosphatase receptor type J)
- Cd4 (CD4 antigen)

Set: REACTOME_PHOSPHORYLATION_OF_CD3_AND_TCR_ZETA_CHAINS
Phosphorylation of CD3 and TCR zeta chains
Exact source: R-MMU-202427
